positive regulation of interleukin-6-mediated signaling pathway
Sus scrofa, Gene Ontology annotations

Any process that increases the rate, frequency or extent of an interleukin-6-mediated signaling pathway.

Identifier: GO:0070105
Synonyms: positive regulation of IL-6-mediated signaling pathway; positive regulation of interleukin-6-mediated signalling pathway
Parent terms: is a positive regulation of cytokine-mediated signaling pathway; is a regulation of interleukin-6-mediated signaling pathway
Regulates: positively regulates interleukin-6-mediated signaling pathway
Aspect: biological process
Evidence codes: IBA biological aspect of ancestor; IEA electronic annotation

Genes annotated directly (3):
- GFI1 (growth factor independent 1 transcriptional repressor): involved in, IEA
- C1QTNF4 (C1q and TNF related 4): involved in, IBA; IEA
- RIPK1 (receptor interacting serine/threonine kinase 1): involved in, IEA
